Guttmacher syndrome
Homo sapiens, Rat Genome Database disease ontology annotations

A syndrome characterized by preaxial deficiencies of the hands and feet, postaxial polydactyly of the hands, and hypospadias that has material basis in heterozygous mutation in the HOXA13 gene on chromosome 7p15.2.

Identifier: DOID:0111544
Synonyms: autosomal dominant preaxial deficiency, postaxial polydactyly, and hypospadias; preaxial deficiency, postaxial polydactyly and hypospadias; preaxial deficiency-postaxial polydactyly-hypospadias syndrome
Parent terms: is a autosomal dominant disease; is a hypospadias; is a syndrome; is a Postaxial Polydactyly; is a Preaxial Polydactyly; is a Multiple Abnormalities
Evidence codes: EXP inferred from experiment; IAGP association of genotype and phenotype

Genes annotated directly (2):
- HOXA13 (homeobox A13): EXP from CTD PMID:24239177; IAGP from OMIM; IAGP from ClinVar PMID:25741868; 1 more
- LOC107126288: IAGP from ClinVar PMID:25741868
